lipoxin biosynthetic process
Sus scrofa, Gene Ontology annotations

The chemical reactions and pathways resulting in the formation of a lipoxin. A lipoxin is a non-classic eicosanoid and signaling molecule that has four conjugated double bonds and is derived from arachidonic acid.

Identifier: GO:2001301
Synonyms: lipoxin anabolism; lipoxin biosynthesis; lipoxin formation; lipoxin synthesis
Parent terms: is a fatty acid derivative biosynthetic process
Child terms with annotated genes: lipoxin A4 biosynthetic process (3); lipoxin B4 biosynthetic process (1)
Aspect: biological process
Evidence codes: IEA electronic annotation

Genes annotated directly (2):
- ALOX15 (arachidonate 15-lipoxygenase): involved in, IEA
- ALOX5 (arachidonate 5-lipoxygenase): involved in, IEA

Further genes annotated to more specific terms (2):
ALOX12 ALOX15B
